shaped
Homo sapiens, Harmonizome dataset GeneRIF Biological Term Annotations

Set type: biological term
Association: gene-biological term associations from literature-supported statements describing functions of genes
Measurement: association by literature curation

Genes (23):
GRN PALS1 WFDC8 CENPS LBR ATP2A1 BID FOXE1 SPINT4 KLRC1 PCSK9 BST2 HLA-E TMEM70 DHCR7 STRA13 F7 KLRD1 FANCM G6PD PLN BAX BCL2L1
